GO term: negative regulation of autophagy
Species: Caenorhabditis elegans
Database: Gene Ontology annotations
Description: Any process that stops, prevents, or reduces the frequency, rate or extent of autophagy. Autophagy is the process in which cells digest parts of their own cytoplasm.
Identifier: GO:0010507
Parent terms: is a negative regulation of catabolic process; is a regulation of autophagy
Regulates: negatively regulates autophagy
Child terms with annotated genes: negative regulation of macroautophagy (6); negative regulation of chaperone-mediated autophagy (3)
Aspect: biological process
Evidence codes: IBA biological aspect of ancestor; ISS sequence or structural similarity

Genes annotated directly (1):
- mel-26 (Protein maternal effect lethal 26;Protein roadkill): involved in, ISS

Genes annotated directly: involved in, IBA (6):
tct-1, mtm-9, F54B8.4, ragc-1, dap-1, raga-1

Further genes annotated to more specific terms (9):
- epg-4 (Ectopic P granules protein 4)
- ctsa-3.1 (Serine carboxypeptidase ctsa-3.1)
- let-363 (Target of rapamycin homolog)
- epg-2 (Ectopic P granules protein 2)
- ctsa-4.2 (Carboxypeptidase)
- ctsa-4.1 (Serine carboxypeptidase ctsa-4.1)
- epg-5 (Ectopic P granules protein 5)
- smg-1 (Serine/threonine-protein kinase smg-1)
- epg-3 (Ectopic P granules protein 3;Transmembrane protein 49)
